GO term: apoptotic process involved in development
Species: Xenopus tropicalis
Database: Gene Ontology annotations
Description: Any apoptotic process that is involved in anatomical structure development.
Identifier: GO:1902742
Synonyms: apoptotic cell death involved in anatomical structure development; apoptotic cell death involved in development of an anatomical structure; apoptotic process involved in anatomical structure development; apoptotic process involved in development of an anatomical structure; apoptotic programmed cell death involved in anatomical structure development; apoptotic programmed cell death involved in development of an anatomical structure
Parent terms: is a apoptotic process; part of anatomical structure development
Aspect: biological process
Evidence codes: IBA biological aspect of ancestor

Genes annotated directly: involved in, IBA (4):
xkr8, xkr7, xkr4, xkr6
